Organism: Xenopus tropicalis
Source: Alliance of Genome Resources disease annotations
Evidence codes: IEA electronic annotation

Associated genes (1):
- tcap (titin-cap): implicated via orthology, IEA based on TCAP (Hsa)

Disease: hypertrophic cardiomyopathy 25
A familial hypertrophic cardiomyopathy that has material basis in heterozygous mutation in the TCAP gene on chromosome 17q12.
Identifier: DOID:0110328
Synonyms: cardiomyopathy familial hypertrophic 25; CMH25
Parent terms: is a familial hypertrophic cardiomyopathy; is a dilated cardiomyopathy
